Organism: Homo sapiens
Source: miEAA, miRBase Seed family mature

microRNAs (3):
hsa-miR-6859-5p, hsa-miR-3125, hsa-miR-3916

microRNA set: AGAGGAA
